Organism: Xenopus laevis
Source: Alliance of Genome Resources disease annotations
Evidence codes: IEA electronic annotation

Associated genes (2):
- pof1b.S (POF1B, actin binding protein S homeolog): implicated via orthology, IEA based on POF1B (Hsa)
- pof1b.L (POF1B, actin binding protein L homeolog): implicated via orthology, IEA based on POF1B (Hsa)

Disease: primary ovarian insufficiency 2B
A primary ovarian insufficiency that has material basis in mutation in the POF1B gene.
Identifier: DOID:0080859
Synonyms: POF1B-related condition; POF2B; premature ovarian failure 2B
Parent terms: is a X-linked recessive disease; is a primary ovarian insufficiency
